ZNF75D (zinc finger protein 75D)
Homo sapiens, ChEA3 tissue library, hematopoietic

Content: genes co-expressed with the factor in samples of this tissue

Co-expressed genes (300):
KRTAP5-9, FOXF1, OR2M2, RHBDF1, RPL36AP13, AC005176.1, PCNPP2, AC005722.4, CYP1A1, VN1R87P, GARNL3, RBM17P3, NODAL, PARP6, SLC8A3, RBM17P2, ZNF875, LONRF3, ETF1P1, RPL21P5, BTNL3, SLC18B1, ELAC1, TSPAN11, REEP1,
C12orf42, TAS2R10, RP11-477G18.2, DUSP15, CYP51A1P3, GIMAP6, ZNF75BP, RTN4IP1, RPL7P46, RP11-147L13.7, INHCAP, IRAK4, TSPAN6, CEACAM1, RP11-640N20.8, ABCA6, LYVE1, GPR107, CDK10, ADGRL4, ADGRF5, TEX14, WSB1, OR14L1, ADGRF3,
OR10A2, ZNF80, RP11-392C20.1, RHOU, AC068831.11, CTD-2611O12.6, NHSL3, CTD-2057J6.2, ATP5PBP5, NR5A2, LTB4R, YWHAEP5, AC006014.8, FHIP1B, UBQLN4P1, AGFG2, THAP4, RP11-456N14.6, FZD4, LIMCH1, ATAD2B, IQCB2P, RPL30P13, PRICKLE2, TACR1,
TXNP2, AC003989.4, GRAPL, KCNIP1, STARD9, TMEM14EP, RP11-290L1.6, RP11-5A11.2, AFAP1L2, SPDEF, GUCA1B, NUP160, RP11-566K19.5, NRBF2P4, AC097721.1, PM20D1, SHC2, ZNF367, SEMA3A, CDKL1, ZFAND2B, RP11-82O19.2, AC079354.6, METTL3, LMBRD2,
RPL6P8, CLCA3P, ARMCX5, EPSTI1, C7, RPL12P19, ASPDH, RUBCN, SAT1, MTND1P32, RP13-210D15.8, VSIG8, NAPB, RP11-345P4.6, RP11-575C1.1, PPFIA4, KALRN, GAPDHP39, BTBD10P2, RPL36AP41, CIPC, NR2F1, CPE, CTC-507E12.1, TSEN34,
COP1, TAAR5, INPP5E, RP11-101E5.7, BBS12, GPRASP1, CYYR1, PGGT1BP2, TBCAP2, SYBU, RP11-346D6.4, CCNJP1, PCDHAC2, ZFP1, GTF2IP1, IL5, CYP2T1P, OR2R1P, CDC25B, DLC1, PSMG4, C2CD2, TRIM50, AC012493.1, ZNF623,
LRCH2, ROBO4, SLC35A1, SLC25A38P1, PARGP1, SCAF8, ANKRD20A5P, ZNF565, RPL7P18, NRP2, CCNYL1, OR1J1, OR4C13, ADGRF5P2, FCHSD1, VWA5A, RP11-745A24.1, REST, RP11-310H4.6, ZNF655, SMTN, TMTC3, PTGER2, MGAT5, FYRD1,
RTN3, RPS15AP16, OR51B6, RPGR, RP11-40H19.1, TNFSF8, RP11-466C23.5, BAG5, ABLIM2, ACP2, RP11-117N2.2, ZBTB47, FMNL2, RP13-492C18.2, RPS20P15, RP11-835E18.4, HNRNPA1P31, OR4C9P, TMEM97P2, ANKRD35, MRPL49, SPATA6, CTD-3107M8.1, GYPE, HNRNPMP2,
PLAC8L1, AC094019.4, SPIN1, LIPT2, ENY2, GALNT15, SENP1, CTD-2381F24.1, RP5-1107A17.2, TMEM63A, VMA22, UNC45A, RP4-796I17.5, GPR21, CDC27P3, AHSA2P, USP54, OR3D1P, USP11, ZNF613, ANO5, PROSER1, AP000357.4, PLSCR4, RP11-708L7.7,
GLP1R, RP11-322L17.1, FLVCR2, PTK2, RPL30P2, TRAJ23, ZNF583, PIK3AP1, EIF4HP2, KY, PHETA1, CFI, TOP2B, RPL23AP35, TBC1D29P, TAS2R6P, ANGPTL2, FPGT-TNNI3K, DOK3, INTS3, NPR1, KIAA1217, ZNF484, TDO2, ZNF782,
TAS2R5, TMEM144, CATSPERQ, KCNH7, PZP2P, CXXC1, RP11-326A19.5, CCDC174, MTND4P14, SMPD4, PLCG1, SAMD9, RP11-709A23.2, H4C15, SPATA24, RP11-81H14.4, EXOC5, TMPRSS13, IFI44, STIMATE, CCR10, CRISPLD1, CTD-2006C1.13, VNN2, NLGN2,
PGAM1P7, PSPC1P1, MFAP2, TATDN2, PHF11, RP11-281O15.7, AKIRIN1, CSDE1, RINT1, MYH10, CRK, RP11-302B13.5, DNMT3L, RP11-14I17.1, RPL23AP17, TTI1, RPSAP13, UBTFL6, CMAHP, SMARCD1, TPM3P2, PPP1R12A, NCOA7, NUDT16, TTC9
